# BAY-293

Organism: Homo sapiens
Source: Probes & Drugs

Targets (28):
- KRAS (KRas proto-oncogene, GTPase): biochemical pActivity 7.68; cellular pActivity 7.68
- HTR1A (5-hydroxytryptamine receptor 1A): biochemical pActivity 5.46
- CHRM3 (cholinergic receptor muscarinic 3): biochemical pActivity 6.02
- MAPK1 (mitogen-activated protein kinase 1): biochemical pActivity 6.74
- CHRM5 (cholinergic receptor muscarinic 5): biochemical pActivity 6.02
- HTR5A (5-hydroxytryptamine receptor 5A): biochemical pActivity 5.63
- HTR2C (5-hydroxytryptamine receptor 2C): biochemical pActivity 5.5
- ADRA2C (adrenoceptor alpha 2C): biochemical pActivity 6.88
- ADRA2B (adrenoceptor alpha 2B): biochemical pActivity 5.91
- SOS1 (SOS Ras/Rac guanine nucleotide exchange factor 1): binding agent, inhibitor; biochemical pActivity 7.68; cellular pActivity 6.7
- HTR1D (5-hydroxytryptamine receptor 1D): biochemical pActivity 6.74
- ADRA1D (adrenoceptor alpha 1D): biochemical pActivity 6.47
- HTR2B (5-hydroxytryptamine receptor 2B): biochemical pActivity 6.21
- HTR7 (5-hydroxytryptamine receptor 7): biochemical pActivity 5.76
- SLC6A3 (solute carrier family 6 member 3): biochemical pActivity 6.3
- HTR1B (5-hydroxytryptamine receptor 1B): biochemical pActivity 5.86
- SLC6A2 (solute carrier family 6 member 2): biochemical pActivity 6.03
- ADRA2A (adrenoceptor alpha 2A): biochemical pActivity 6.42
- DRD1 (dopamine receptor D1): biochemical pActivity 5.9
- CHRM2 (cholinergic receptor muscarinic 2): biochemical pActivity 6.29
- HRH2 (histamine receptor H2): biochemical pActivity 6.85
- ADRA1A (adrenoceptor alpha 1A): biochemical pActivity 6.37
- TMEM97 (transmembrane protein 97): biochemical pActivity 6.75
- DRD3 (dopamine receptor D3): biochemical pActivity 6.03
- ADRA1B (adrenoceptor alpha 1B): biochemical pActivity 6.58
- CHRM1 (cholinergic receptor muscarinic 1): biochemical pActivity 6.62
- HTR2A (5-hydroxytryptamine receptor 2A): biochemical pActivity 6.88
- DRD4 (dopamine receptor D4): biochemical pActivity 5.58
